Disease: dilated cardiomyopathy 1I
Species: Mus musculus
Database: Alliance of Genome Resources disease annotations
Description: A dilated cardiomyopathy that has material basis in mutation in the DES gene on chromosome 2q35.
Identifier: DOID:0110431
Synonyms: CMD1I
Parent terms: is a monogenic disease; is a dilated cardiomyopathy
Evidence codes: IEA electronic annotation; TAS traceable author statement

Associated genes (1):
- Des (desmin): implicated, TAS (Des<tm1Cap>) PMID:8794866 | implicated via orthology, IEA based on DES (Hsa)
